OSR2 (odd-skipped related transciption factor 2)
Homo sapiens, ChEA3 tissue library, innate immunity

Content: genes co-expressed with the factor in samples of this tissue

Co-expressed genes (300):
IL27 TNFSF9 ITPKC SSTR2 FOXF1 IL10 ACOD1 PGM5 CLCF1 GPR132 OXTR IL7 RHCG RND1 PTX3 BLACE SPSB1 C11orf96 SOCS1 NOD1 DNAAF1 LRRC32 RNF19B CGAS CFHR3
RP11-726G1.1 WNT1 PANX1 CYP7B1 RIPK1 IL15RA NOCT SLAMF7 SSUH2 ERFE SAXO1 IL15 FFAR3 SHFL DHX58 KISS1R NIPAL4 ATP10A ACOX3 N4BP2L1 RTP4 NKX3-1 PML DUSP2 ZAN
APOL2 HIGD2B MGAM BATF2 ARID5A RIGI ZBTB42 CR1L PTGES3P1 CD40 ARL5B CCNJ SLC25A28 TRAF1 MASTL NECTIN2 ETV7 PHF11 GNRH2 IFI44 CA13 TRAF3IP2 HDX PDGFRL IL1RN
TNFAIP3 ISG20 ZC3HAV1 CEBPD HERC6 BLZF1 OASL PRDM8 LHX2 TDRD7 TMEM217 CDC42EP4 PELI1 RELA NCOA7 APOL1 DIRC3 GTF2B KRTAP21-1 STARD5 SLAMF1 TMEM63B RP11-210H10__A.1 HOXD11 CCL4L2
MEFV RDH14 CCL4 RIPOR3 ABTB2 PXT1 GCH1 ADRB2 DYRK3 HCG4P11 EXT1 GCNT4 SLCO3A1 TP53INP2 FJX1 TRIP10 ANGPTL4 RNF122 TNFAIP8 STAT4 TMEM106A PTPN1 ELK1 TMPRSS13 HESX1
PTGIR RPS6KC1 MAP3K8 RP5-892F13.2 HELZ2 MAMLD1 CTNNBL1 GFPT2 CCL5 ADA RP11-12A2.1 OR7E101P BCL2A1 ZNF277 FAM186B HES4 PRPF3 GBP1P1 CCRL2 DCP1A ADPRS RBM7 CDC42EP2 ZNRF2 TNIP3
STRIP2 CMPK2 FAM177A1 SPATA31E1 HAPLN3 TNFAIP2 WBP4 MRPS24 TENT2 TICAM1 ANO7L1 RBBP8 KCNA3 ATXN7L1 RP5-966M1.6 ICAM1 CDCA4 AMOTL2 FXYD6 PPP1R15B DNAJB6 GBP2 LCP2 SMAD7 MMAA
CCDC117 BCL3 PNPT1 SOCS3 CD274 IFIT5 LIMS2 ZHX2 STIMATE-MUSTN1 IFIH1 EZH2 TJP2 IL10RA PRXL2C CSAG1 RHOU DLL4 ATF7IP2 C1orf21 LACTB CFAP99 FSD1L OR8G3 ACVR1B TEC
SNAI1 PALS1 EFNA1 RP11-705C15.2 THAP2 TRADD STAT5A SOCS2 TM4SF4 SAMD4A PI4K2B RAPGEF2 SPATA13 TGM7 AC009950.1 TRIM25 TMEM62 STX5 ARMCX1 VPS9D1 ELOVL7 CATSPERB RPL6P9 HCAR2 BAMBI
PTGS2 TPBG APOL6 CYRIA TEX30 KLF9 RCSD1 SMIM3 HLA-K MFHAS1 DYNLT1 MX2 SOD2 KRT8P31 EHD1 HIVEP2 TICAM2 CKB TCF7L1 TSLP PRLR TIPARP HERC5 DLL1 SP140L
SYTL3 IFI35 CDKN2B PARP12 GPR17 ADIRF RBCK1 PFKFB3 NEURL3 NDST2 B4GALT5 GPRC5A GRAMD2B ADAD2 RP11-234B24.6 TRIM26 CNP KRT8P42 IL1R1 GRB10 BLVRA RAB12 ITIH4 THRB MOV10
PHACTR4 WDR86 CASP10 UBE2E1 ANTXR2 ANKLE2 OGFR IFIT3 CCDC71L AIDA RP11-626A5.2 ZNFX1 COL5A3 TTC38 BMP2 RBM17 CMAHP SNN DDX60L RP11-1053O12.1 PARP14 RHOH TRIM21 ZC3H12A TMEM185B
